mitochondrial inner membrane
Homo sapiens, Harmonizome dataset LOCATE Curated Protein Localization Annotations

The inner, i.e. lumen-facing, lipid bilayer of the mitochondrial envelope. It is highly folded to form cristae. (Gene Ontology, GO_0005743)

Link: http://locate.imb.uq.edu.au/searchpages/HumanGO:0005743.shtml
Set type: cellular component
Association: protein-cellular component associations from low-throughput or high-throughput protein localization assays
Measurement: association by data aggregation

Genes (46):
ABCB10, ABCB7, ABCB8, ACAA2, ACADVL, AFG2A, ALDH18A1, COX4I1, COX6A2, COX6C, COX7A2, CRAT, DHODH, ECI1, FECH, GCAT, LETM1, NDUFA11, NDUFA5, NDUFA6, NDUFB1, NDUFB5, NDUFB7, NDUFV3, OPA1,
PDE3A, PHB1, SDHC, SLC25A16, SLC25A2, SLC25A20, SLC25A21, SLC25A29, SLC25A3, SLC25A30, SLC25A35, SLC25A38P1, SLC25A4, SLC25A46, SLC25A47, SLC25A53, SQOR, TIMM13, TIMM17A, UCP3, UQCRFS1
